Disease: generalized epilepsy with febrile seizures plus 1
Species: Mus musculus
Database: Alliance of Genome Resources disease annotations
Description: A generalized epilepsy with febrile seizures plus that has material basis in heterozygous mutation in SCN1B on chromosome 19q13.11.
Identifier: DOID:0111302
Synonyms: GEFS+1; GEFSP1; GEFS, type 1; generalised epilepsy with febrile seizures plus 1; generalised epilepsy with febrile seizures plus type 1; generalized epilepsy with febrile seizures plus, type 1
Parent terms: is a generalized epilepsy with febrile seizures plus
Evidence codes: IEA electronic annotation

Associated genes (1):
- Scn1b (sodium channel, voltage-gated, type I, beta): implicated via orthology, IEA based on SCN1B (Hsa)
